Organism: Rattus norvegicus
Source: Gene Ontology annotations
Aspect: cellular component
Evidence codes: ISO sequence orthology

Genes annotated directly (1):
- Clasp1 (cytoplasmic linker associated protein 1): located in, ISO

GO term: centrosomal corona
An amorphous structure surrounding the core of the centrosome, from which microtubules are nucleated; contains gamma-tubulin.
Identifier: GO:0031592
Parent terms: is a cellular anatomical structure; part of centrosome
